Organism: Homo sapiens
Source: DisGeNET, all sources
Class: Disease or Syndrome

Score 0.3 or more (1):
SLC26A2

Score 0.1 to 0.3 (12):
BBS2 KIAA0586 TRAPPC3 BBS9 WDR19 TMEM231 DYNC2H1 CEP290 LRRCC1 TMEM67 BBS5 ARL13B

Score below 0.1, mostly text-mined (43):
- ACE (angiotensin I converting enzyme)
- COMP (cartilage oligomeric matrix protein)
- NQO1 (NAD(P)H quinone dehydrogenase 1)
- DTD1 (D-aminoacyl-tRNA deacylase 1)
- COL2A1 (collagen type II alpha 1 chain)
- SLC26A3 (solute carrier family 26 member 3)
- APOE (apolipoprotein E)
- CNR1 (cannabinoid receptor 1)
- COL9A1 (collagen type IX alpha 1 chain)
- COL9A2 (collagen type IX alpha 2 chain)
- COL9A3 (collagen type IX alpha 3 chain)
- CRY1 (cryptochrome circadian regulator 1)
- CSF1R (colony stimulating factor 1 receptor)
- FGFR3 (fibroblast growth factor receptor 3)
- FN1 (fibronectin 1)
- NR3C1 (nuclear receptor subfamily 3 group C member 1)
- IGFALS (insulin like growth factor binding protein acid labile subunit)
- IL2 (interleukin 2)
- IL6 (interleukin 6)
- SLC26A4 (solute carrier family 26 member 4)
- PTEN (phosphatase and tensin homolog)
- PTH (parathyroid hormone)
- SAT1 (spermidine/spermine N1-acetyltransferase 1)
- SCN8A (sodium voltage-gated channel alpha subunit 8)
- SHBG (sex hormone binding globulin)
- SOD1 (superoxide dismutase 1)
- SPARC (secreted protein acidic and cysteine rich)
- THOC5 (THO complex subunit 5)
- PER3 (period circadian regulator 3)
- SELENBP1 (selenium binding protein 1)
- PAPSS2 (3'-phosphoadenosine 5'-phosphosulfate synthase 2)
- CHST3 (carbohydrate sulfotransferase 3)
- CLOCK (clock circadian regulator)
- SLC26A1 (solute carrier family 26 member 1)
- OTP (orthopedia homeobox)
- HPGDS (hematopoietic prostaglandin D synthase)
- CCHCR1 (coiled-coil alpha-helical rod protein 1)
- SLC26A6 (solute carrier family 26 member 6)
- SLC38A1 (solute carrier family 38 member 1)
- SLC26A7 (solute carrier family 26 member 7)
- SLCO6A1 (solute carrier organic anion transporter family member 6A1)
- GSTK1 (glutathione S-transferase kappa 1)
- SLC26A5 (solute carrier family 26 member 5)

Disease: Diastrophic dysplasia
UMLS: C0220726
